Organism: Homo sapiens
Source: Harmonizome dataset HMDB Metabolites of Enzymes
Set type: metabolite
Association: protein-metabolite associations by manual literature curation
Measurement: association by literature curation

Genes (34):
- APOA1 (apolipoprotein A1)
- APOA4 (apolipoprotein A4)
- APOA5 (apolipoprotein A5)
- APOB (apolipoprotein B)
- APOC3 (apolipoprotein C3)
- APOE (apolipoprotein E)
- CD36 (CD36 molecule (CD36 blood group))
- CEL (carboxyl ester lipase)
- CES1 (carboxylesterase 1)
- CETP (cholesteryl ester transfer protein)
- CPT1A (carnitine palmitoyltransferase 1A)
- CPT1B (carnitine palmitoyltransferase 1B)
- CPT2 (carnitine palmitoyltransferase 2)
- DGAT1 (diacylglycerol O-acyltransferase 1)
- DGAT2 (diacylglycerol O-acyltransferase 2)
- LIPA (lipase A, lysosomal acid type)
- LIPC (lipase C, hepatic type)
- LIPE (lipase E, hormone sensitive type)
- LIPF (lipase F, gastric type)
- LIPG (lipase G, endothelial type)
- LPL (lipoprotein lipase)
- MGLL (monoglyceride lipase)
- MOGAT1 (monoacylglycerol O-acyltransferase 1)
- MOGAT2 (monoacylglycerol O-acyltransferase 2)
- MOGAT3 (monoacylglycerol O-acyltransferase 3)
- MTTP (microsomal triglyceride transfer protein)
- P4HB (prolyl 4-hydroxylase subunit beta)
- PLB1 (phospholipase B1)
- PNLIP (pancreatic lipase)
- PNLIPRP1 (pancreatic lipase related protein 1)
- PNLIPRP2 (pancreatic lipase related protein 2 (gene/pseudogene))
- PNPLA3 (patatin like domain 3, 1-acylglycerol-3-phosphate O-acyltransferase)
- PNPLA4 (patatin like domain 4, phospholipase and triacylglycerol lipase)
- SLC27A1 (solute carrier family 27 member 1)

Gene set: TG(20:4(5Z,8Z,11Z,14Z)/18:0/18:4(6Z,9Z,12Z,15Z))
Link: http://www.hmdb.ca/metabolites/HMDB54050
